# GTP-dependent polyribonucleotide 5'-hydroxyl-kinase activity

Organism: Schizosaccharomyces pombe
Source: Gene Ontology annotations
Aspect: molecular function
Evidence codes: IEA electronic annotation; ISO sequence orthology

Catalysis of the reaction: GTP + 5'-dephospho-RNA = GDP + 5'-phospho-RNA.

Genes annotated directly (1):
- trl1 (tRNA ligase Trl1): enables, IEA; ISO

Identifier: GO:0051730
Synonyms: GTP-dependent polyribonucleotide kinase activity; GTP-dependent RNA 5'-hydroxyl-kinase activity; GTP-dependent RNA kinase activity
Parent terms: is a GTP-dependent polynucleotide 5'-hydroxyl-kinase activity
